Organism: Homo sapiens
Source: miEAA, miRBase Seed family mature

microRNAs (5):
- hsa-miR-30a-5p
- hsa-miR-30b-5p
- hsa-miR-30d-5p
- hsa-miR-30c-5p
- hsa-miR-30e-5p

microRNA set: GUAAACA
